Organism: Homo sapiens
Source: miEAA, miRWalk Pathways mature

microRNAs (8):
- hsa-miR-197-3p
- hsa-let-7b-5p
- hsa-miR-16-5p
- hsa-miR-769-3p
- hsa-miR-155-5p
- hsa-miR-375-3p
- hsa-miR-103a-3p
- hsa-miR-1260b

microRNA set: P05913 Enkephalin release
